Organism: Mus musculus
Source: miEAA, NPInter mature

microRNAs (16):
mmu-miR-6539, mmu-miR-205-5p, mmu-miR-144-3p, mmu-miR-6370, mmu-miR-128-3p, mmu-miR-199b-5p, mmu-miR-129-2-3p, mmu-miR-342-3p, mmu-miR-199a-5p, mmu-miR-493-3p, mmu-miR-6240, mmu-miR-191-5p, mmu-miR-717, mmu-miR-302c-3p, mmu-miR-7220-3p, mmu-miR-31-5p

microRNA set: Mafg
